Organism: Homo sapiens
Source: Harmonizome dataset GO Biological Process Annotations 2015
Set type: biological process

Genes (88):
- STAT5B (signal transducer and activator of transcription 5B)
- DHFR (dihydrofolate reductase)
- ACSF3 (acyl-CoA synthetase family member 3)
- TH (tyrosine hydroxylase)
- NIT2 (nitrilase family member 2)
- GGT1 (gamma-glutamyltransferase 1)
- AMDHD1 (amidohydrolase domain containing 1)
- CMPK1 (cytidine/uridine monophosphate kinase 1)
- PC (pyruvate carboxylase)
- SDHB (succinate dehydrogenase complex iron sulfur subunit B)
- GRHPR (glyoxylate and hydroxypyruvate reductase)
- GCLC (glutamate-cysteine ligase catalytic subunit)
- GCLM (glutamate-cysteine ligase modifier subunit)
- SLC1A3 (solute carrier family 1 member 3)
- KYAT3 (kynurenine aminotransferase 3)
- GAD2 (glutamate decarboxylase 2)
- PCK1 (phosphoenolpyruvate carboxykinase 1)
- ME3 (malic enzyme 3)
- OGDH (oxoglutarate dehydrogenase)
- IDH1 (isocitrate dehydrogenase (NADP(+)) 1)
- IDH2 (isocitrate dehydrogenase (NADP(+)) 2)
- CYP17A1 (cytochrome P450 family 17 subfamily A member 1)
- DDO (D-aspartate oxidase)
- ALDH18A1 (aldehyde dehydrogenase 18 family member A1)
- ADSS2 (adenylosuccinate synthase 2)
- HAAO (3-hydroxyanthranilate 3,4-dioxygenase)
- SLC19A1 (solute carrier family 19 member 1)
- ME2 (malic enzyme 2)
- ALDH5A1 (aldehyde dehydrogenase 5 family member A1)
- GPT2 (glutamic--pyruvic transaminase 2)
- ACMSD (aminocarboxymuconate semialdehyde decarboxylase)
- SLC25A32 (solute carrier family 25 member 32)
- HOGA1 (4-hydroxy-2-oxoglutarate aldolase 1)
- CYP11A1 (cytochrome P450 family 11 subfamily A member 1)
- STAT5A (signal transducer and activator of transcription 5A)
- GOT2 (glutamic-oxaloacetic transaminase 2)
- HAL (histidine ammonia-lyase)
- GHR (growth hormone receptor)
- ASS1 (argininosuccinate synthase 1)
- MTRR (5-methyltetrahydrofolate-homocysteine methyltransferase reductase)
- D2HGDH (D-2-hydroxyglutarate dehydrogenase)
- SRD5A2 (steroid 5 alpha-reductase 2)
- QPRT (quinolinate phosphoribosyltransferase)
- GLS (glutaminase)
- SUCLA2 (succinate-CoA ligase ADP-forming subunit beta)
- FTCD (formimidoyltransferase cyclodeaminase)
- GLUL (glutamate-ammonia ligase)
- PRODH2 (proline dehydrogenase 2)
- MTHFD1 (methylenetetrahydrofolate dehydrogenase, cyclohydrolase and formyltetrahydrofolate synthetase 1)
- PCK2 (phosphoenolpyruvate carboxykinase 2, mitochondrial)
- MTHFR (methylenetetrahydrofolate reductase)
- SDHA (succinate dehydrogenase complex flavoprotein subunit A)
- NAGS (N-acetylglutamate synthase)
- ASPA (aspartoacylase)
- GLUD2 (glutamate dehydrogenase 2)
- MDH1B (malate dehydrogenase 1B)
- AADAT (aminoadipate aminotransferase)
- ALDH1L1 (aldehyde dehydrogenase 1 family member L1)
- ACOT8 (acyl-CoA thioesterase 8)
- ALDH1L2 (aldehyde dehydrogenase 1 family member L2)
- PRODH (proline dehydrogenase 1)
- SHMT1 (serine hydroxymethyltransferase 1)
- STAR (steroidogenic acute regulatory protein)
- LIPF (lipase F, gastric type)
- SUCLG1 (succinate-CoA ligase GDP/ADP-forming subunit alpha)
- ME1 (malic enzyme 1)
- KMO (kynurenine 3-monooxygenase)
- GOT1 (glutamic-oxaloacetic transaminase 1)
- UROC1 (urocanate hydratase 1)
- GAD1 (glutamate decarboxylase 1)
- MDH1 (malate dehydrogenase 1)
- FH (fumarate hydratase)
- KYNU (kynureninase)
- ACOT4 (acyl-CoA thioesterase 4)
- SUCLG2 (succinate-CoA ligase GDP-forming subunit beta)
- ALDH4A1 (aldehyde dehydrogenase 4 family member A1)
- ATIC (5-aminoimidazole-4-carboxamide ribonucleotide formyltransferase/IMP cyclohydrolase)
- IDH3B (isocitrate dehydrogenase (NAD(+)) 3 non-catalytic subunit beta)
- L2HGDH (L-2-hydroxyglutarate dehydrogenase)
- ADSS1 (adenylosuccinate synthase 1)
- FPGS (folylpolyglutamate synthase)
- SLC46A1 (solute carrier family 46 member 1)
- FOLR1 (folate receptor alpha)
- TAT (tyrosine aminotransferase)
- ADHFE1 (alcohol dehydrogenase iron containing 1)
- HTT (huntingtin)
- GLUD1 (glutamate dehydrogenase 1)
- MDH2 (malate dehydrogenase 2)

Gene set: dicarboxylic acid metabolic process
The chemical reactions and pathways involving dicarboxylic acids, any organic acid containing two carboxyl (COOH) groups or anions (COO-). (Gene Ontology, GO_0043648)
Link: http://amigo.geneontology.org/amigo/term/GO:0043648
